microRNA set: RP11-394B2
Species: Homo sapiens
Database: miEAA, NPInter mature

microRNAs (1):
hsa-miR-185-3p
